# MP:0002027 increased lung adenocarcinoma incidence

Organism: Mus musculus
Source: Enrichr library MGI Mammalian Phenotype 2017
Set type: genes associated with a phenotype

Genes (41):
Robo1, Ifng, Atad5, Lmo7, Ppp2r1a, Hck, Tnk1, E2f1, Lzts1, Cdkn2c, Trim62, Prdm2, Plk3, Fen1, Gpx7, Prdx1, Men1, Tgfbi, Dok2, Xpa, Nf1, Hic1, Rassf5, Srpx, Cdkn1b,
Scrib, Sptbn1, Pold1, Dok1, Rint1, Nbn, Bub1b, Mcm4, Becn1, Mad2l1, Kras, Bin3, Trp73, Nf2, Gprc5a, Eaf2
